Transcription factor: OSR1 (odd-skipped related transcription factor 1)
Species: Homo sapiens
Database: ChEA3 tissue library, other lower GI
Content: genes co-expressed with the factor in samples of this tissue

Co-expressed genes (300):
LY6H, NKX3-2, GLP2R, KIT, PALD1, MYH13, HAND1, PLVAP, CACNG4, GPR20, ATP2A3, EPHA4, AGFG2, SPRY4, ANO1, LGI2, SRIP2, CALY, ADGRA1, ANKS1A, CTSLP8, BCHE, TAFA1, PDE4C, NPY,
CTSL, CTXN3, PABPC1L2B, AMPD3, CLU, CD300A, PRKAR2B, DPP10, OR2L13, CTSL3P, EDN3, COL22A1, PDE4DIPP1, MYLKP1, RSPO4, NFASC, IGHV3-33-2, PDE2A, PRKCQ, AC006022.4, HOXC10, LCE1C, RAB6B, ADRA2B, RP11-513O17.1,
IGLV3-16, ISCA1P3, RP11-747H12.3, FAM90A5, GAGE12F, GAGE12G, COL13A1, ADD2, ANKRD30BP1, GFY, IGF2, RIT2, CPE, TRAV18, CH17-262O2.1, ETV1, INMT, RP11-642E20.3, RPL36P19, MROH5, GPR52, UBE2QL1, HOXC12, ANXA3, TRAV8-5,
OR7A1P, OR7A15P, SLC23A2, RP11-178H8.3, USP40, KCNK3, IGKV2D-23, RCAN2, SMIM3, BARX1, AC152010.1, PCDHB8, IGHV3-29, RNF112, KCNJ12, CYCSP49, DCHS2, PENK, CARD11, PTGIS, PGF, NTRK2, AFAP1L2, PTP4A3, CA2,
RP11-1252D15.1, IGHVIII-44, PDLIM1P2, FGF3, LYRM2, ZNF885P, PCDHA14, FOXF1, JAM3, AC012512.1, SRIP3, SLC29A1, AC104650.1, KCTD12, CACNA1H, APLP2, CXCL12, IBA57, CTB-158E9.2, NPBWR1, MAGEA4, KRTAP4-1, UGT2A3P7, IRAG1, AC004987.9,
SCARA3, CCZ1B, PTH2, GSX1, DOCK3, RP4-771M4.2, SPOPL, UGT1A12P, MYBPC2, DGKZP1, PFKM, FGL2, NOTUM, SPANXC, PROSER1, FGFR1, NLRP1, MTND3P20, KANK2, C7, KCNA6, PLXDC1, GRPR, EN1, GALR2,
NES, GABRA4, TRAV8-4, PLAT, ITGB1P1, DKK2, HMGA1P5, BST2, SH3RF3, RP11-218E15.1, RP11-162P23.2, RP5-1121H13.1, MAGEA6, WI2-2334D6.1, DNAJB5, RP11-169D4.3, PTPRN2, HIGD1AP11, PTPRA, ANXA6, VAV2, ADAMTS7P3, CARD17P, GDF2, RASSF2,
FXYD6, TMPRSS11E, NINL, GABRB1, NBL1, CLDN5, DOCK6, PCDH10, CLEC11A, CH507-152C13.4, DPEP3, AC092162.2, LMO2, TMEM204, HTRA3, PROKR2, CH507-216K13.1, LRRC4B, HIC1, RP11-776K3.1, LURAP1L, ITM2C, RPA1, KRTAP22-2, FIBIN,
NISCH, C2CD4C, AC007387.2, XXBAC-BPG116M5.17, CIB4, ABCC4, FMOD, IGKV6D-41, GOT2, PBXIP1, CEACAM5, APP, AC019185.2, MAB21L2, GPC3, DNAJB6, STK32B, SOD3, ITPK1, TOLLIP, RP11-618I10.3, CRHR2, MCAM, CTDSPL, MGP,
FNBP1, EPHA3, GDNF, RP11-468N14.4, HPCAL4, CCZ1, UBB, BHMT2, NPR3, METTL24, MPP2, CYP3A52P, MDFI, RP11-281B1.2, TOX, FGFRL1, LRCH1, ARF3, FGF21, CEACAM6, UGT2B10, CPQ, SLITRK3, FAM90A13, HLF,
RP11-328P23.2, PCDHGC3, PTCRA, THSD7B, NOX3, SOBP, PDE1A, PNMA8A, RUSC2, KISS1R, PNMA1, KCNH2, LA16C-349E11.1, NTN1, MAGEA3, SYTL2, PHF19, STAT5A, IGHV1OR15-4, RP11-361C13.1, ANGPTL6, PHF1, PBX3, CTD-3187F8.6, TCF21,
UGT2B4, GRIK5, RBPMS, ARHGDIB, SSTR5, TOM1L2, TRPC2, CLIP2, CH17-212P11.5, UGT1A6, PCDHB5, RP11-343C2.11, AHCYL2, TRBV13, EPCIP, TRBJ1-5, IGHV7-27, LBH, LAMB2, KCNQ4, TRBV10-2, LAMP5, APMAP, SPRY1, SLC6A18
